PMC6716664 F2
Homo sapiens, Enrichr library PFOCR Pathways 2023

Study: PMC6716664
Set type: genes read from a pathway figure of a published paper
Resource: https://pfocr.wikipathways.org/

Genes (14):
CDK2, NLK, ATM, MDM2, REL, MAFK, INS, BRAF, BNIP3, KLF2, INS2, PTEN, INSR, G6PC1
